Organism: Caenorhabditis elegans
Source: Alliance of Genome Resources curated wild-type expression

Genes expressed here (9):
- aqp-8 (Aquaporin-9): (Nematoda Life Stage, in situ reporter) PMID:23334498
- elt-2 (Transcription factor elt-2): (Nematoda Life Stage, in situ reporter) PMID:9659934; (Nematoda Life Stage, immunohistochemistry) PMID:9659934
- F53H8.3 (Major facilitator superfamily (MFS) profile domain-containing protein): (Nematoda Life Stage, in situ reporter) PMID:11997343
- mir-240 (ncRNA): (Nematoda Life Stage, in situ reporter) PMID:23141108
- mir-786 (ncRNA): (Nematoda Life Stage, in situ reporter) PMID:23141108
- nhr-79 (Nuclear hormone receptor family member nhr-79;Nuclear receptor domain-containing protein): (Nematoda Life Stage, in situ reporter) PMID:11997343
- rpl-5 (Large ribosomal subunit protein uL18): (Nematoda Life Stage, in situ reporter) PMID:11997343
- srh-2 (G protein-coupled receptor;Serpentine Receptor, class H): (Nematoda Life Stage, immunohistochemistry) PMID:7781887
- vav-1 (Protein vav;Protein vav-1): (Nematoda Life Stage, in situ reporter) PMID:16213217

Structure: int9L embryonic
Intestinal cell of the nineth intestinal ring, left side.
Identifier: WBbt:0004347
Parent terms: is a intestinal cell
